# GOBP_POSITIVE_REGULATION_OF_KINASE_ACTIVITY

Organism: Mus musculus
Source: MSigDB 2026.2.Mm, GO biological process

positive regulation of kinase activity

Members (228):
Abi1, Abi2, Abi3, Adcy10, Adcy8, Adcyap1, Adipoq, Adnp, Agap2, Ager, Agt, Agtr1a, Ajuba, Akap13, Als2, Angpt1, Arhgef5, Axin1, Axin2, C1qtnf9, Cab39, Cacul1, Calca, Camkk1, Camkk2,
Capzb, Card10, Cass4, Ccdc88a, Ccnb1, Ccny, Cdc25b, Cdc6, Cdk5, Cdk5r1, Cdk5r2, Cdk5rap1, Cdkn1a, Cdkn1b, Ceacam1, Cemip, Cenpe, Chrna3, Chrna7, Cib1, Cimap3, Cops8, Cripto, Csf1, Csf1r,
Csk, Cxcr2, Dab1, Dag1, Daxx, Ddr2, Dlg1, Dok7, Drd2, Dstyk, Dusp12, Dvl2, Ect2, Eef1a2, Egf, Epo, Erbb2, Ereg, Etaa1, Ezh2, Fcer1a, Fgd2, Fgd4, Fgf1, Fgf18,
Fgf2, Fgfr1, Flt1, Fzd4, Fzd5, Fzd8, Gab1, Gas6, Ghr, Gpr39, Gprc5b, Higd1a, Hmga2, Hnf1a, Hsp90ab1, Hsph1, Htr2a, Igf1, Ighe, Igtp, Il1b, Il1rn, Il3, Ilk, Ip6k2,
Iqgap1, Irgm1, Irgm2, Itgb1bp1, Jak2, Jtb, Kif14, Kit, Kitl, Kras, Lep, Lilra5, Lmo4, Lrp8, Ltf, Maged1, Magi3, Map2k1, Map2k2, Map2k3, Map2k6, Map3k1, Map3k10, Map3k11, Map3k4,
Map3k5, Map3k7, Map4k2, Mapk8ip3, Mmd, Mmd2, Mrnip, Mst1r, Mt3, Mtor, Nedd9, Nek10, Notch2, Nox4, Npm1, Nrg1, P2rx7, Pdcd10, Pdgfb, Pdgfc, Pdgfrb, Pfkfb1, Pibf1, Pik3ca, Pik3cg,
Pik3r5, Pik3r6, Pim1, Ppia, Ppp2r3c, Prkcd, Prkcz, Prl3d1, Prlr, Psen1, Psmd10, Ptk2b, Ptprc, Pxn, Rap1a, Rapgef2, Rasgrp1, Rassf2, Reln, Rhoa, Ripk1, Ripk3, Ror2, Sash1, Sdc4,
Sesn2, Sez6, Sez6l, Sez6l2, Sirt1, Slc11a1, Slc1a1, Snx9, Spatc1l, Spdya, Spdye4a, Src, Srcin1, Stil, Stk11, Stox1, Strada, Stradb, Syap1, Syk, Tab1, Tab2, Taok3, Tcl1, Tead1,
Tiam1, Tigar, Tirap, Tlr1, Tlr4, Tlr6, Tm9sf5, Tnf, Tom1l1, Tpd52l1, Tpx2, Traf2, Traf4, Traf6, Tsacc, Ucn, Unc119, Vangl2, Vegfc, Vldlr, Wdr24, Wdr59, Wnk4, Wnt3a, Wnt5a,
Zeb2, Zfp622, Zfp91

Exact source: GO:0033674
